NRBP2 (Homo sapiens): relations recorded in curated interaction databases

NRBP2 interacts with AK2 (IntAct/BioGRID) [PMID 32707033]; AKAP8L (IntAct/BioGRID) [PMID 32707033]; AMBRA1 (IntAct/BioGRID) [PMID 32707033]; CA10 (BioGRID) [PMID 33961781]; CAD (IntAct/BioGRID) [PMID 32707033]; CDC42EP1 (IntAct/BioGRID) [PMID 32707033]; CLPB (IntAct/BioGRID) [PMID 32707033]; CPVL (IntAct/BioGRID) [PMID 32707033]; DDB1 (IntAct/BioGRID) [PMID 32707033]; DNAJB6 (IntAct/BioGRID) [PMID 32707033]; ELOB (IntAct/BioGRID) [PMID 31253590, 32707033]; ELOC (IntAct/BioGRID) [PMID 32707033]; FAR1 (IntAct/BioGRID) [PMID 32707033]; FUCA2 (IntAct/BioGRID) [PMID 32707033]; GCN1 (IntAct/BioGRID) [PMID 32707033]; GLUD1 (IntAct/BioGRID) [PMID 32707033]; GTF3C5 (IntAct/BioGRID) [PMID 32707033]; HAX1 (IntAct/BioGRID) [PMID 32707033]; HSPBP1 (IntAct/BioGRID) [PMID 32707033]; IL16 (IntAct/BioGRID) [PMID 28514442]; IRS4 (IntAct/BioGRID) [PMID 32707033]; ISYNA1 (IntAct/BioGRID) [PMID 32707033]; LANCL1 (BioGRID) [PMID 33961781]; LAS1L (IntAct/BioGRID) [PMID 32707033]; LPCAT1 (IntAct/BioGRID) [PMID 32707033].
NRBP2 interacts with LYN (IntAct/BioGRID) [PMID 32707033]; MLF2 (IntAct/BioGRID) [PMID 32707033]; MRPL10 (IntAct/BioGRID) [PMID 32707033]; MTR (IntAct/BioGRID) [PMID 32707033]; NDUFA4 (IntAct/BioGRID) [PMID 32707033]; NEDD1 (IntAct/BioGRID) [PMID 26496610]; NRBP1 (IntAct/BioGRID) [PMID 32707033, 33961781]; NUP210 (IntAct/BioGRID) [PMID 32707033]; PDK1 (IntAct/BioGRID) [PMID 26496610]; PHF19 (IntAct/BioGRID) [PMID 28514442, 33961781]; POLR2B (IntAct/BioGRID) [PMID 32707033]; PRKDC (IntAct/BioGRID) [PMID 32707033]; PRMT1 (IntAct/BioGRID) [PMID 32707033]; PSMB4 (IntAct/BioGRID) [PMID 32707033]; PSMD14 (IntAct/BioGRID) [PMID 32707033]; RAP1B (IntAct/BioGRID) [PMID 26496610]; RPS15 (IntAct/BioGRID) [PMID 32707033]; SDF2L1 (IntAct/BioGRID) [PMID 32707033]; SDF4 (IntAct/BioGRID) [PMID 32707033]; SEC16A (IntAct/BioGRID) [PMID 32707033]; SEH1L (IntAct/BioGRID) [PMID 32707033]; SERPINH1 (IntAct/BioGRID) [PMID 32707033]; SMC1A (IntAct/BioGRID) [PMID 32707033]; SNRNP70 (BioGRID) [PMID 29802200]; STATH (IntAct/BioGRID) [PMID 32707033].
NRBP2 interacts with STIP1 (IntAct/BioGRID) [PMID 32707033]; SUGT1 (IntAct/BioGRID) [PMID 32707033]; TMEM165 (IntAct/BioGRID) [PMID 32707033]; TRIM67 (BioGRID) [PMID 36215168]; TSC22D1 (IntAct/BioGRID) [PMID 32707033]; TSC22D2 (IntAct/BioGRID) [PMID 32707033]; TSC22D3 (IntAct/BioGRID) [PMID 32707033, 33961781]; TSC22D4 (IntAct/BioGRID) [PMID 25416956, 26186194, 28514442, 32707033, 33961781]; TUBG1 (IntAct/BioGRID) [PMID 32707033]; UBR4 (IntAct/BioGRID) [PMID 32707033]; VBP1 (IntAct/BioGRID) [PMID 32707033]; XPO1 (IntAct/BioGRID) [PMID 32707033]; YTHDF2 (IntAct/BioGRID) [PMID 32707033].